Organism: Macaca mulatta
Source: Gene Ontology annotations
Aspect: biological process
Evidence codes: IEA electronic annotation

Genes annotated directly (3):
- MIEF1 (mitochondrial elongation factor 1): involved in, IEA
- YME1L1 (YME1 like 1 ATPase): involved in, IEA
- PRKN (parkin RBR E3 ubiquitin protein ligase): involved in, IEA

GO term: positive regulation of mitochondrial fusion
Any process that increases the frequency, rate or extent of merging of two or more mitochondria within a cell to form a single compartment.
Identifier: GO:0010636
Parent terms: is a regulation of mitochondrial fusion; is a positive regulation of organelle organization; is a positive regulation of developmental process
Regulates: positively regulates mitochondrial fusion
